Gene class: Favorable prognostic genes in Prostate Adenocarcinoma (TCGA)
Species: Homo sapiens
Database: Human Protein Atlas

Genes (18):
- CD22 (CD22 molecule): (potential, p 9.77e-4)
- NME4 (NME/NM23 nucleoside diphosphate kinase 4): (potential, p 6.84e-4)
- MRPL40 (mitochondrial ribosomal protein L40): (potential, p 2.40e-4)
- RFNG (RFNG O-fucosylpeptide 3-beta-N-acetylglucosaminyltransferase): (potential, p 8.50e-4)
- ARL2 (ARF like GTPase 2): (potential, p 6.83e-4)
- PROK1 (prokineticin 1): (potential, p 8.92e-4)
- RFLNA (refilin A): (potential, p 6.15e-4)
- MORN5 (MORN repeat containing 5): (potential, p 1.20e-4)
- NTNG2 (netrin G2): (potential, p 1.98e-4)
- S100A1 (S100 calcium binding protein A1): (potential, p 2.63e-4)
- RHOBTB2 (Rho related BTB domain containing 2): (potential, p 7.00e-4)
- NUPR2 (nuclear protein 2, transcriptional regulator): (potential, p 2.14e-4)
- SLC27A3 (solute carrier family 27 member 3): (potential, p 1.18e-4)
- ADAM7 (ADAM metallopeptidase domain 7): (potential, p 2.58e-4)
- LGI4 (leucine rich repeat LGI family member 4): (potential, p 8.86e-4)
- TMEM158 (transmembrane protein 158): (potential, p 9.30e-4)
- TXN2 (thioredoxin 2): (potential, p 8.85e-4)
- MUSTN1 (musculoskeletal, embryonic nuclear protein 1): (potential, p 7.48e-4)
